Organism: Xenopus tropicalis
Source: Alliance of Genome Resources disease annotations
Evidence codes: IEA electronic annotation

Associated genes (2):
- proc (protein C, inactivator of coagulation factors Va and VIIIa): implicated via orthology, IEA based on PROC (Hsa)
- serpine1 (serpin peptidase inhibitor, clade E (nexin, plasminogen activator inhibitor type 1), member 1): marker via orthology, IEA based on Serpine1 (Rno)

Disease: protein C deficiency
A thrombophilia that is characterized by recurrent venous thrombosis and that has material basis in heterozygous mutation in the PROC gene on chromosome 2q14.
Identifier: DOID:3756
Synonyms: Hereditary Thrombophilia Due To Protein C Deficiency; Protein C Deficiencies
Parent terms: is a autosomal dominant disease; is a thrombophilia; is a blood protein disease; is a Inherited Blood Coagulation Disease
Child terms with annotated genes: Congenital Thrombotic Disease, due to Protein C Deficiency (1)
